Organism: Mus musculus
Source: Mouse Genome Informatics, Mammalian Phenotype annotations of single-gene genotypes

Genes whose perturbation gives this phenotype (38):
- G0s2 (G0/G1 switch gene 2): G0s2<tm1(KOMP)Vlcg>/G0s2<tm1(KOMP)Vlcg> PMID:24194501
- Eif4h (eukaryotic translation initiation factor 4H): Eif4h<Gt(Ex279)Byg>/Eif4h<Gt(Ex279)Byg> PMID:22234171
- Acer1 (alkaline ceramidase 1): Acer1<tm1a(EUCOMM)Wtsi>/Acer1<tm1a(EUCOMM)Wtsi> PMID:27126290
- Bscl2 (BSCL2 lipid droplet biogenesis associated, seipin): Bscl2<tm1.2Gliu>/Bscl2<tm1.2Gliu> PMID:21551454; Bscl2<tm1Geno>/Bscl2<tm1Geno> PMID:23680914
- Id2 (inhibitor of DNA binding 2): Id2<tm1Ago>/Id2<tm1Ago> PMID:18562627
- Ghr (growth hormone receptor): Ghr<tm1.1Jero>/Ghr<tm1.1Jero> PMID:19884384
- Lpin1 (lipin 1): Lpin1<fld>/Lpin1<fld> PMID:10884287
- Npy6r (neuropeptide Y receptor Y6): Npy6r<tm1Hhzg>/Npy6r<tm1Hhzg> PMID:24411939
- Esrra (estrogen related receptor, alpha): Esrra<tm1Vgi>/Esrra<tm1Vgi> PMID:14585956
- Cidec (cell death-inducing DFFA-like effector c): Cidec<tm1Pli>/Cidec<tm1Pli> PMID:18682832
- Zfp467 (zinc finger protein 467): Zfp467<tm1.1(KOMP)Vlcg>/Zfp467<tm1.1(KOMP)Vlcg> PMID:33359894
- Kbtbd2 (kelch repeat and BTB (POZ) domain containing 2): Kbtbd2<m1Btlr>/Kbtbd2<m1Btlr> PMID:27708159
- Npr3 (natriuretic peptide receptor 3): Npr3<tm1Unc>/Npr3<tm1Unc> PMID:22307324
- Plaat3 (phospholipase A and acyltransferase 3): Plaat3<tm1.1Hsul>/Plaat3<tm1.1Hsul> PMID:19136964
- Rbl1 (RB transcriptional corepressor like 1): Rbl1<tm1Mru>/Rbl1<tm1Mru> PMID:16271529
- Rxfp4 (relaxin family peptide receptor 4): Rxfp4<tm1Sora>/Rxfp4<tm1Sora> PMID:25028498
- Pnrc2 (proline-rich nuclear receptor coactivator 2): Pnrc2<tm1Shch>/Pnrc2<tm1Shch> PMID:17971453
- Plin1 (perilipin 1): Plin1<tm1Cdl>/Plin1<tm1Cdl> PMID:11371650
- C1qtnf2 (C1q and tumor necrosis factor related protein 2): C1qtnf2<tm1Lex>/C1qtnf2<tm1Lex> PMID:31439668
- Dok1 (docking protein 1): Dok1<tm1Yyam>/Dok1<tm1Yyam> PMID:18204460
- Ccny (cyclin Y): Ccny<tm1.1Smoc>/Ccny<tm1.1Smoc> PMID:26161966
- Samd4 (sterile alpha motif domain containing 4): Samd4<m1Btlr>/Samd4<m1Btlr> PMID:24799716
- Mss51 (MSS51 mitochondrial translational activator): Mss51<tm1(KOMP)Vlcg>/Mss51<tm1(KOMP)Vlcg> PMID:29913553
- Lgals12 (lectin, galactose binding, soluble 12): Lgals12<tm1Ftl>/Lgals12<tm1Ftl> PMID:21969596
- Ptpn1 (protein tyrosine phosphatase, non-receptor type 1): Ptpn1<tm1Bbk>/Ptpn1<tm1Bbk> PMID:10891488
- Pparg (peroxisome proliferator activated receptor gamma): Pparg<tm1Yec>/Pparg<tm1Yec> PMID:15249658
- Adig (adipogenin): Adig<tm1.1(KOMP)Vlcg>/Adig<tm1.1(KOMP)Vlcg> PMID:33691105
- Drd2 (dopamine receptor D2): Drd2<tm1Low>/Drd2<tm1Low> PMID:11897683
- Bub1b (BUB1B, mitotic checkpoint serine/threonine kinase): Bub1b<tm2.1Jvd>/Bub1b<+> PMID:23300461
- Sprtn (SprT-like N-terminal domain): Sprtn<tm1Yjm>/Sprtn<tm1Yjm> PMID:25501849
- Lncenc1 (long non-coding RNA, embryonic stem cells expressed 1): Lncenc1<em2Smoc>/Lncenc1<em2Smoc> PMID:33059001
- Npffr2 (neuropeptide FF receptor 2): Npffr2<tm1.1Hhzg>/Npffr2<tm1.1Hhzg> PMID:30413707
- Eif4ebp1 (eukaryotic translation initiation factor 4E binding protein 1): Eif4ebp1<tm1Nso>/Eif4ebp1<tm1Nso> PMID:11590436
- Cyth3 (cytohesin 3): Cyth3<tm2a(KOMP)Wtsi>/Cyth3<tm2a(KOMP)Wtsi> PMID:30837656
- Rps6kb1 (ribosomal protein S6 kinase B1): Rps6kb1<tm1Nte>/Rps6kb1<tm1Nte> PMID:28178239
- Arv1 (ARV1 homolog, fatty acid homeostasis modulator): Arv1<tm1.2Geno>/Arv1<tm1.2Geno> PMID:29491146
- Gng3 (guanine nucleotide binding protein (G protein), gamma 3): Gng3<tm1.1Rbs>/Gng3<tm1.1Rbs> PMID:15314181
- Mstn (myostatin): Mstn<tm1Sjl>/Mstn<tm1Sjl> PMID:11855847

Phenotype: decreased inguinal fat pad weight
less than average weight of the encapsulated adipose tissue found in the groin
Identifier: MP:0009293
Synonyms: decreased inguinal fat depot weight; reduced inguinal fat depot weight; reduced inguinal fat pad weight
Parent terms: is a abnormal inguinal fat pad morphology
